Organism: Mus musculus
Source: TFLink, small- and large-scale evidence

Targets (1):
- Hoxd3 (homeobox D3)

Transcription factor: Hoxa3 (homeobox A3)
